Organism: Homo sapiens
Source: Gene Ontology annotations
Aspect: molecular function
Further genes annotated only to more specific terms: 1844
Evidence codes: IBA biological aspect of ancestor; IDA direct assay; IEA electronic annotation

Genes annotated directly (4):
- FCN3 (ficolin 3): enables, IDA PMID:9694814; IBA
- FCN2 (ficolin 2): enables, IDA PMID:8576206; IBA
- CLEC4G (C-type lectin domain family 4 member G): enables, IDA (has input N-acetylglucosamine) PMID:14711836
- FCN1 (ficolin 1): enables, IBA; IEA

Genes annotated directly: enables, IEA (6):
- GCKR (glucokinase regulator)
- GFPT1 (glutamine--fructose-6-phosphate transaminase 1)
- GFPT2 (glutamine--fructose-6-phosphate transaminase 2)
- GPI (glucose-6-phosphate isomerase)
- TREM2 (triggering receptor expressed on myeloid cells 2)
- NOD2 (nucleotide binding oligomerization domain containing 2)

GO term: carbohydrate derivative binding
Binding to a carbohydrate derivative.
Identifier: GO:0097367
Parent terms: is a binding
Child terms with annotated genes: lipopolysaccharide binding (40); nucleoside binding (8); glycosaminoglycan binding (173); chitin binding (8); galactoside binding (6); muramyl dipeptide binding (1); ribonucleotide binding (1546); purine deoxyribonucleotide binding (3); pyrimidine deoxyribonucleotide binding (2); sialic acid binding (22); lysophosphatidic acid binding (8); proteoglycan binding (40); glycolipid binding (31); fructose-6-phosphate binding (4); lipoteichoic acid binding (6); ADP-D-ribose binding (3); poly-ADP-D-ribose binding (8); glycosylated region protein binding (3)
